hereditary chronic pancreatitis
Homo sapiens, GenCC gene-disease validity submissions

Identifier: MONDO:0008185

Genes (7):
- SPINK1 (serine peptidase inhibitor Kazal type 1): strong (autosomal dominant, Labcorp Genetics (formerly Invitae)) PMID:106202 PMID:250684; moderate (autosomal dominant, PanelApp Australia) PMID:10835640 PMID:11355022
- CFTR (CF transmembrane conductance regulator): limited (autosomal dominant, Labcorp Genetics (formerly Invitae)) PMID:1695717 PMID:7691345
- CTRC (chymotrypsin C): definitive (autosomal dominant, Ambry Genetics); strong (autosomal dominant, Labcorp Genetics (formerly Invitae)) PMID:190101 PMID:22427236
- PRSS1 (serine protease 1): definitive (autosomal dominant, Ambry Genetics); definitive (autosomal dominant, ClinGen) PMID:8841182 PMID:10204851; definitive (autosomal dominant, Illumina) PMID:8841182 PMID:10204851; strong (autosomal dominant, Labcorp Genetics (formerly Invitae)) PMID:190101 PMID:12120221; 2 more
- TRPV6 (transient receptor potential cation channel subfamily V member 6): strong (autosomal dominant, PanelApp Australia) PMID:29861107 PMID:31930989
- CLDN2 (claudin 2): limited (autosomal dominant, Ambry Genetics)
- CPA1 (carboxypeptidase A1): strong (autosomal dominant, Ambry Genetics)

Shown not to apply (1):
- SPINK1 : no known disease relationship (unknown, Labcorp Genetics (formerly Invitae)) PMID:30420730
